GO term: very-long-chain fatty acyl-CoA dehydrogenase activity
Species: Xenopus laevis
Database: Gene Ontology annotations
Description: Catalysis of the reaction: a very-long-chain 2,3-saturated fatty acyl-CoA + H+ + oxidized [electron-transfer flavoprotein] = a very-long-chain (2E)-enoyl-CoA + reduced [electron-transfer flavoprotein]. A very long-chain fatty acid has an aliphatic tail containing more than 22 carbons.
Identifier: GO:0017099
Synonyms: very long-chain-acyl-CoA dehydrogenase activity; very-long-chain acyl-CoA dehydrogenase activity
Parent terms: is a acyl-CoA dehydrogenase activity
Aspect: molecular function
Evidence codes: IEA electronic annotation

Genes annotated directly (1):
- acadvl.L (acyl-CoA dehydrogenase very long chain L homeolog): enables, IEA
